GO term: tRNA dihydrouridine synthesis
Species: Saccharomyces cerevisiae S288C
Database: Gene Ontology annotations
Description: The process whereby a uridine in a transfer RNA is converted to dihydrouridine.
Identifier: GO:0002943
Parent terms: is a tRNA modification
Aspect: biological process
Evidence codes: IBA biological aspect of ancestor; IEA electronic annotation

Genes annotated directly (4):
- DUS1 (tRNA dihydrouridine synthase): involved in, IEA
- DUS3 (tRNA dihydrouridine synthase DUS3): involved in, IEA
- DUS4 (tRNA dihydrouridine synthase): involved in, IEA
- SMM1 (tRNA-dihydrouridine(20) synthase (NAD(+))): involved in, IBA
